# endoplasmic reticulum lumen

Organism: Candidozyma auris
Source: Gene Ontology annotations
Aspect: cellular component
Evidence codes: IEA electronic annotation

The volume enclosed by the membranes of the endoplasmic reticulum.

Genes annotated directly (1):
- B9J08_002819: located in, IEA

Identifier: GO:0005788
Synonyms: cisternal lumen; endoplasmic reticulum cisterna; ER cisterna; ER lumen
Parent terms: is a intracellular organelle lumen; part of endoplasmic reticulum
Child terms with annotated genes: perinuclear endoplasmic reticulum lumen (1); cortical endoplasmic reticulum lumen (1)
